positive regulation of T-helper 2 cell differentiation (GO:0045630)
Homo sapiens, miEAA, GO Annotations indirect mature

microRNAs (79):
- hsa-miR-3182
- hsa-miR-4682
- hsa-miR-6808-5p
- hsa-miR-124-3p
- hsa-miR-376b-5p
- hsa-miR-4725-3p
- hsa-miR-3714
- hsa-miR-6127
- hsa-miR-8485
- hsa-miR-4510
- hsa-miR-197-3p
- hsa-miR-6873-3p
- hsa-miR-8081
- hsa-miR-193b-3p
- hsa-miR-3689b-3p
- hsa-miR-138-5p
- hsa-miR-346
- hsa-miR-200c-3p
- hsa-miR-6817-3p
- hsa-miR-1321
- hsa-miR-603
- hsa-miR-7106-5p
- hsa-miR-30b-3p
- hsa-miR-25-5p
- hsa-miR-496
- hsa-miR-4747-5p
- hsa-miR-6833-3p
- hsa-miR-6129
- hsa-miR-6130
- hsa-miR-6783-5p
- hsa-miR-4303
- hsa-miR-6893-5p
- hsa-miR-519e-5p
- hsa-miR-362-3p
- hsa-miR-6809-3p
- hsa-miR-6797-5p
- hsa-miR-515-5p
- hsa-miR-218-5p
- hsa-miR-4739
- hsa-miR-100-5p
- hsa-miR-27a-3p
- hsa-miR-1249-5p
- hsa-miR-6779-5p
- hsa-miR-3689c
- hsa-miR-4752
- hsa-miR-4756-5p
- hsa-miR-6869-5p
- hsa-miR-766-3p
- hsa-miR-6780a-5p
- hsa-miR-24-3p
- hsa-miR-376c-5p
- hsa-miR-3925-3p
- hsa-miR-194-3p
- hsa-miR-1233-5p
- hsa-miR-4753-3p
- hsa-miR-5196-5p
- hsa-miR-223-3p
- hsa-miR-4768-5p
- hsa-miR-6780b-5p
- hsa-miR-6133
- hsa-miR-3941
- hsa-miR-3156-5p
- hsa-miR-605-3p
- hsa-miR-6778-5p
- hsa-miR-130b-5p
- hsa-miR-1273h-5p
- hsa-miR-940
- hsa-miR-615-3p
- hsa-miR-6799-5p
- hsa-miR-4271
- hsa-miR-125a-5p
- hsa-miR-7114-5p
- hsa-miR-130a-3p
- hsa-miR-3691-5p
- hsa-miR-3689a-3p
- hsa-miR-7110-3p
- hsa-miR-8055
- hsa-miR-329-3p
- hsa-miR-8056
